Organism: Mus musculus
Source: miEAA, GO Annotations indirect mature

microRNAs (113):
- mmu-miR-27a-5p
- mmu-miR-207
- mmu-miR-1927
- mmu-miR-23a-3p
- mmu-miR-148a-3p
- mmu-miR-669f-3p
- mmu-miR-497a-5p
- mmu-miR-665-3p
- mmu-miR-10a-5p
- mmu-miR-3089-5p
- mmu-miR-495-3p
- mmu-miR-301b-3p
- mmu-miR-7a-1-3p
- mmu-miR-3082-5p
- mmu-miR-1907
- mmu-miR-3067-5p
- mmu-miR-1933-3p
- mmu-miR-466l-3p
- mmu-miR-1969
- mmu-miR-21a-3p
- mmu-miR-466d-3p
- mmu-miR-124-3p
- mmu-miR-298-5p
- mmu-miR-466i-3p
- mmu-miR-1955-3p
- mmu-miR-297c-5p
- mmu-miR-329-3p
- mmu-miR-195a-5p
- mmu-miR-425-5p
- mmu-miR-467g
- mmu-miR-149-5p
- mmu-miR-615-5p
- mmu-miR-322-5p
- mmu-miR-2139
- mmu-miR-1903
- mmu-miR-344c-3p
- mmu-miR-466n-3p
- mmu-miR-1960
- mmu-miR-297b-3p
- mmu-miR-5123
- mmu-miR-466i-5p
- mmu-miR-5101
- mmu-miR-466l-5p
- mmu-miR-1195
- mmu-miR-297a-5p
- mmu-miR-30e-5p
- mmu-miR-19a-3p
- mmu-miR-1192
- mmu-miR-223-3p
- mmu-miR-3081-3p
- mmu-miR-703
- mmu-miR-15b-5p
- mmu-miR-466d-5p
- mmu-miR-3473d
- mmu-miR-741-3p
- mmu-miR-29a-3p
- mmu-miR-148b-3p
- mmu-miR-706
- mmu-miR-7b-5p
- mmu-miR-669d-5p
- mmu-miR-7a-2-3p
- mmu-miR-466e-3p
- mmu-miR-692
- mmu-miR-152-3p
- mmu-miR-709
- mmu-miR-184-3p
- mmu-miR-466n-5p
- mmu-miR-1906
- mmu-miR-28a-5p
- mmu-miR-3086-3p
- mmu-miR-340-5p
- mmu-miR-3971
- mmu-miR-467e-5p
- mmu-miR-1197-3p
- mmu-miR-297b-5p
- mmu-miR-362-5p
- mmu-miR-708-5p
- mmu-miR-17-5p
- mmu-miR-1843a-5p
- mmu-miR-466k
- mmu-miR-19b-3p
- mmu-miR-1929-5p
- mmu-miR-544-5p
- mmu-miR-296-5p
- mmu-miR-466a-3p
- mmu-miR-10b-5p
- mmu-miR-199a-5p
- mmu-miR-129-5p
- mmu-miR-344-3p
- mmu-miR-1949
- mmu-miR-1936
- mmu-miR-450b-3p
- mmu-miR-3473c
- mmu-miR-22-3p
- mmu-miR-362-3p
- mmu-miR-7a-5p
- mmu-miR-3102-3p
- mmu-miR-669m-3p
- mmu-miR-27a-3p
- mmu-miR-9-5p
- mmu-miR-3097-5p
- mmu-miR-467a-5p
- mmu-miR-674-5p
- mmu-miR-466f-3p
- mmu-miR-16-5p
- mmu-miR-34c-5p
- mmu-miR-15a-5p
- mmu-miR-467h
- mmu-miR-3105-5p
- mmu-miR-3064-3p
- mmu-miR-467b-5p
- mmu-miR-409-5p
- mmu-miR-201-5p

microRNA set: lipid binding (GO:0008289)
